microRNA set: ILF3
Species: Homo sapiens
Database: miEAA, miRTarBase mature

microRNAs (27):
- hsa-miR-1296-5p
- hsa-miR-3192-5p
- hsa-miR-590-5p
- hsa-miR-4314
- hsa-miR-6728-5p
- hsa-miR-5187-5p
- hsa-miR-149-5p
- hsa-miR-6819-3p
- hsa-miR-615-3p
- hsa-miR-619-5p
- hsa-miR-4646-5p
- hsa-miR-7109-3p
- hsa-miR-6506-5p
- hsa-miR-484
- hsa-miR-769-5p
- hsa-miR-6877-3p
- hsa-miR-136-5p
- hsa-miR-204-3p
- hsa-miR-92b-3p
- hsa-miR-186-5p
- hsa-miR-7-5p
- hsa-miR-4729
- hsa-miR-17-5p
- hsa-miR-200c-3p
- hsa-miR-320a-3p
- hsa-miR-532-3p
- hsa-miR-4778-5p
